# Ankylosis of teeth

Organism: Homo sapiens
Source: Enrichr library Rare Diseases AutoRIF Gene Lists
Set type: genes associated with a disease
Resource: https://amp.pharm.mssm.edu/geneshot/

Genes (61):
- ABO (ABO, alpha 1-3-N-acetylgalactosaminyltransferase and alpha 1-3-galactosyltransferase)
- ACP5 (acid phosphatase 5, tartrate resistant)
- ALPL (alkaline phosphatase, biomineralization associated)
- ANG (angiogenin)
- ANKH (ANKH inorganic pyrophosphate transport regulator)
- ASPN (asporin)
- BMP2 (bone morphogenetic protein 2)
- BMP4 (bone morphogenetic protein 4)
- BMP7 (bone morphogenetic protein 7)
- CAD (carbamoyl-phosphate synthetase 2, aspartate transcarbamylase, and dihydroorotase)
- CAST (calpastatin)
- CD68 (CD68 molecule)
- CKAP4 (cytoskeleton associated protein 4)
- CLCN7 (Cl-/H+ antiporter 7)
- COIL (coilin)
- CPD (carboxypeptidase D)
- DAO (D-amino acid oxidase)
- DMP1 (dentin matrix acidic phosphoprotein 1)
- DSP (desmoplakin)
- DSPP (dentin sialophosphoprotein)
- EGF (epidermal growth factor)
- EMD (emerin)
- ENPP1 (ectonucleotide pyrophosphatase/phosphodiesterase 1)
- FAP (fibroblast activation protein alpha)
- FGF2 (fibroblast growth factor 2)
- FH (fumarate hydratase)
- GAN (gigaxonin)
- GDF5 (growth differentiation factor 5)
- HPDL (4-hydroxyphenylpyruvate dioxygenase like)
- IBSP (integrin binding sialoprotein)
- IFITM5 (interferon induced transmembrane protein 5)
- KY (kyphoscoliosis peptidase)
- LARS1 (leucyl-tRNA synthetase 1)
- MAL (mal, T cell differentiation protein (MAL blood group))
- MEPE (matrix extracellular phosphoglycoprotein)
- MSC (musculin)
- NGF (nerve growth factor)
- NOS2 (nitric oxide synthase 2)
- OTP (orthopedia homeobox)
- PCNA (proliferating cell nuclear antigen)
- PDGFB (platelet derived growth factor subunit B)
- PELO (pelota mRNA surveillance and ribosome rescue factor)
- POLE (DNA polymerase epsilon, catalytic subunit)
- PREP (prolyl endopeptidase)
- PTH1R (parathyroid hormone 1 receptor)
- REN (renin)
- RUNX2 (RUNX family transcription factor 2)
- SCD (stearoyl-CoA desaturase)
- SLC4A2 (solute carrier family 4 member 2)
- SOST (sclerostin)
- SPARC (secreted protein acidic and cysteine rich)
- SPP1 (secreted phosphoprotein 1)
- SRI (sorcin)
- SRR (serine racemase)
- TLE5 (TLE family member 5, transcriptional modulator)
- TNF (tumor necrosis factor)
- TNFRSF11A (TNF receptor superfamily member 11a)
- TNFRSF11B (TNF receptor superfamily member 11b)
- TNFRSF1A (TNF receptor superfamily member 1A)
- TNFSF11 (TNF superfamily member 11)
- TP63 (tumor protein p63)
